Organism: Xenopus tropicalis
Source: Gene Ontology annotations
Aspect: biological process
Evidence codes: IEA electronic annotation

Genes annotated directly (1):
- nol9 (nucleolar protein 9): acts upstream of or within, IEA

GO term: pancreas morphogenesis
Morphogenesis of the pancreas. Morphogenesis is the process in which anatomical structures are generated and organized.
Identifier: GO:0061113
Parent terms: is a animal organ morphogenesis; part of pancreas development
